# Rapp-Hodgkin syndrome

Organism: Homo sapiens
Source: Alliance of Genome Resources disease annotations
Evidence codes: IAGP association of genotype and phenotype

An ectodermal dysplasia characterized by abnormal development of ectodermal tissues including the skin, hair, nails, teeth and sweat glands and anhidrotic ectodermal dysplasia with cleft lip/palate.

Associated genes (1):
- TP63 (tumor protein p63): implicated, IAGP

Identifier: DOID:0060330
Synonyms: anhidrotic ectodermal dysplasia with cleft lip/palate; ectodermal dysplasia, Rapp-Hodgkin type; ectodermal dysplasia syndrome, Rapp-Hodgkin type; RHS
Parent terms: is a autosomal dominant disease; is a ectodermal dysplasia; is a syndrome; is a cleft palate; is a cleft lip
